# pheromone binding

Organism: Sus scrofa
Source: Gene Ontology annotations
Aspect: molecular function
Evidence codes: IBA biological aspect of ancestor

Binding to a pheromone, a substance, or characteristic mixture of substances, that is secreted and released by an organism and detected by a second organism of the same or a closely related species, in which it causes a specific reaction, such as a definite behavioral reaction or a developmental process.

Genes annotated directly: enables, IBA (28):
- A0A5G2R1D2
- A0A8D1III2
- A0A8W4FCS3
- A0A5G2RA86
- A0A8D0QSD6
- A0A5G2R4T5
- A0A5G2R3U8
- A0A4X1TCW8
- A0A5G2QUY4
- LOC110261364 (vomeronasal type-1 receptor 4-like)
- LOC110261298 (vomeronasal type-1 receptor 4-like)
- A0A5G2QSX8
- A0A8W4FFS3
- LOC100738814 (vomeronasal type-1 receptor 4)
- A0A8W4FCA4
- A0A5G2R4Y4
- A0A8W4FK54
- LOC100622750 (vomeronasal type-1 receptor 1)
- A0A0G3VP86
- LOC100624632 (vomeronasal type-1 receptor 4)
- LOC102167894 (vomeronasal type-1 receptor 4)
- A0A8W4FQA0
- A0A5G2QWB9
- A0A8W4FHR2
- LOC100738896 (vomeronasal type-1 receptor 4)
- A0A286ZK60
- A0A8D0MHF4
- LOC100520313 (vomeronasal type-1 receptor 4)

Identifier: GO:0005550
Parent terms: is a odorant binding
